Organism: Xenopus laevis
Source: Alliance of Genome Resources disease annotations
Evidence codes: IEA electronic annotation

Associated genes (1):
- med17.L (mediator complex subunit 17 L homeolog): implicated via orthology, IEA based on MED17 (Hsa)

Disease: infantile cerebral and cerebellar atrophy with postnatal progressive microcephaly
A brain disease characterized by cerebral and cerebellar atrophy, postnatal progressive microcephaly and intellectual disability that has material basis in homozygous or compound heterozygous mutation in MED17 on 11q21.
Identifier: DOID:0111262
Synonyms: MED17-RELATED CONDITION; postnatal progressive microcephaly, seizures, and brain atrophy; postnatal progressive microcephaly with seizures and brain atrophy
Parent terms: is a autosomal recessive disease; is a microcephaly; is a visual epilepsy; is a Atrophy; is a brain disease
